hemangioblastoma
Homo sapiens, Harmonizome dataset DISEASES Text-mining Gene-Disease Association Evidence Scores

Set type: disease
Association: gene-disease associations from automated text-mining of biomedical literature
Measurement: association by text-mining

Genes (163):
VHL, SDHB, SDHD, RET, SDHC, ELOC, CUL2, ELOB, MEN1, NF1, SDHAF2, ENO2, TMEM127, PGLS, HIF1A, RICTOR, JADE1, INHA, TSC2, RBX1, SDHA, RTL8C, F8, ZNF80, MSL2,
THRB, EPOR, HILPDA, CHGA, CA9, SLC2A1, SYP, P4HA1, EGLN1, ARPP21, PRKN, DGKI, NF2, ELOA, FH, VEGFA, TBXT, SEC13, PPP2R3A, CD34, EPO, CADM4, PTEN, PAX8, PAX2,
KRT7, AQP1, MID1, PRKAR1A, GFAP, SKP1, PROM1, HBA1, RARB, CDC34, ANGPT4, MLANA, HBA2, MIB1, EGLN3, IRAK2, CDC5L, FHIT, PRCC, TUSC3, MET, RAPH1, BRCA1, MLST8, UPF1,
CDKN2C, PKHD1, PKD1, RASSF1, KRT8, WT1, OXTR, CERT1, PKD1P6, PEX2, TP53, EZR, STK11, PTER, CDH13, BMP8B, CHGB, CDKN1B, EPHB1, GATA5, SST, PDGFRB, SLC49A4, PRM1, GPR148,
PTPRF, VWF, CDKN2B, FLCN, NCAM1, CUL1, TFE3, TAP1, MTOR, SSB, C1QBP, PPY, GTF2B, B3GAT1, HEY1, MYO5A, EN2, BMP1, IFIT1, EPHA7, TIE1, ASL, CXCL12, EGLN2, NADK,
TAF8, ACVR2A, GPR15, ELL, NES, IKBKG, LCK, KDR, FAXDC2, ARNT, MC2R, SLC16A1, CDX1, KDM6A, KLK8, PNMT, ALPG, ALPP, ALPL, VIP, NRCAM, TP63, S100A9, CXCR4, CD2,
LYZ, CCNA1, NPHP1, RHEB, PROP1, ATP1A2, HRAS, MAGEA1, UBA52, DAXX, KIF1B, MEGF6, BMPR1A
